Organism: Danio rerio
Source: FishEnrichr library GO Biological Process 2018
Set type: genes annotated to a Gene Ontology biological process

Genes (53):
actn2b, adgrg6, atoh1a, atp1a1a, axin1, bbs9, cd74a, cd74b, cldnb, col15a1b, coro1a, dmbx1a, fabp4a, fgf10b, foxg1a, foxi1, her15, hif1al, hoxb1b, kremen1, lama1, mapk3, mbnl2, mib1, neurog1,
pax6b, pcdh15a, pcdh15b, pde6d, pogza, psmd3, rax, rgs18, six3a, six3b, six6a, six6b, six7, slc7a14a, smoc1, sox11a, sox11b, supt6h, tatdn1, tbx1, tfap2a, tlcd3ba, tmx3a, tomt, trnt1,
vangl2, vps39, wnt5b

Gene set: dkk1a
